Organism: Rattus norvegicus
Source: miEAA, KEGG mature

microRNAs (2):
- rno-miR-124-3p
- rno-miR-29b-3p

microRNA set: ECM-receptor interaction
